Organism: Homo sapiens
Source: DGIdb

Targets (8):
- CDKN1A (cyclin dependent kinase inhibitor 1A): NCI
- CXCL2 (C-X-C motif chemokine ligand 2): NCI
- IL18 (interleukin 18): NCI
- LPO (lactoperoxidase): NCI
- MAPK8 (mitogen-activated protein kinase 8): NCI
- MUC2 (mucin 2, oligomeric mucus/gel-forming): NCI
- NFE2L2 (NFE2 like bZIP transcription factor 2): NCI
- NOS1 (nitric oxide synthase 1): NCI

Compound: DEXTRAN SULFATE SODIUM
